Organism: Homo sapiens
Source: DSigDB
Evidence: PubChem bioassay activity

Targets (3):
- GCK (glucokinase): Potency 12.5893 uM
- GCKR (glucokinase regulator): Potency 12.5893 uM
- FEN1 (flap structure-specific endonuclease 1): Potency 29.9349 uM

Compound: demeclocycline
